# STAT3 18555785 Chip-Seq ESCs Mouse

Organism: Mus musculus
Source: Enrichr library ChEA 2022
Set type: target genes near binding peaks of a transcription factor in ChIP experiments
Resource: https://maayanlab.cloud/chea3/

Genes (1495):
Aamp, Abca12, Abcd3, Abhd12, Abi1, Abi2, Abl1, Abl2, Abo, Abtb2, Acadl, Acbd3, Acbd5, Acbd6, Acmsd, Acoxl, Actc1, Actr1b, Actr3, Acvr2a, Adad1, Adam23, Adam30, Adamts4, Adcy10,
Adhfe1, Adipor1, Adora1, Adra1d, Aff3, Agap1, Agbl2, Agfg1, Agxt, Ahctf1, Ahcyl1, Aim2, Ak5, Aknad1, Akt3, Aldh9a1, Alg14, Alpi, Alpl, Als2, Alx4, Anapc1, Angel2, Angptl1, Angptl2,
Ankar, Ankmy1, Ankrd16, Ankrd23, Ankrd44, Ankrd45, Ano3, Ano7, Aox1, Ap1s3, Ap4e1, Apbb1ip, Apcs, Apip, Aplnr, Apobec4, Aqr, Arfgef1, Arfrp1, Arhgap11a, Arhgap15, Arhgap24, Arhgap30, Arhgap40, Arhgef4,
Arid5a, Arl4c, Arl5a, Arl5b, Arl8a, Armc1, Armc3, Armc9, Arpc2, Arpc5, Asb1, Asb18, Asnsd1, Aspm, Ass1, Astn1, Asxl1, Atf3, Atf6, Atg16l1, Atg9a, Atic, Atp1a2, Atp1a4, Atp1b1,
Atp2b4, Atp6v1g3, Atp6v1h, Atp8b4, Atp9a, Atrn, Aven, Avpr1b, B3galnt1, B3galt1, B3galt2, B3gat2, B3gnt7, B4galt3, B4galt5, Bag2, Bahd1, Banf2, Bard1, Barhl1, Batf3, Baz2b, Bbox1, Bcar3, Bcas1,
Bcl2, Bcl2l1, Bcl2l11, Bdnf, Bend5, Bend6, Bfsp1, Bhlhe22, Bhlhe23, Bivm, Blcap, Blvra, Blzf1, Bmf, Bmp2, Bmp7, Bmpr2, Bok, Boll, Bpnt1, Btbd3, Btg2, Bub1, Bub1b, Bzw1,
C1ql2, C1ql3, Cab39, Cacna1b, Cacna1e, Cacna1s, Cacnb2, Cacnb4, Cacybp, Cadm3, Camk1d, Camk1g, Camsap1, Capn10, Capn2, Capn3, Capn8, Caprin1, Carf, Casp8, Casq1, Casq2, Cat, Cbfa2t2, Cbln4,
Ccdc121, Ccdc141, Ccdc148, Ccdc150, Ccdc3, Ccdc32, Ccdc34, Ccdc73, Ccdc93, Ccl20, Ccndbp1, Ccnl1, Ccnt2, Ccnyl1, Cd244a, Cd247, Cd28, Cd34, Cd44, Cd46, Cd48, Cd55, Cd82, Cd84, Cd93,
Cdan1, Cdc42bpa, Cdc73, Cdca7, Cdh19, Cdh20, Cdh22, Cdh4, Cdh7, Cdk15, Cdk18, Cdk5r2, Cdnf, Cds2, Cenpf, Cenpl, Cep152, Cep170, Cep250, Cep350, Cerkl, Cfc1, Cfh, Cfhr1, Cflar,
Cgn, Chac1, Chchd5, Chd6, Chgb, Chi3l1, Chit1, Chml, Chmp4b, Chn1, Chpf, Chrm4, Chrna1, Chrna4, Chrnd, Chst1, Chst10, Ckap2l, Clasp1, Clk1, Cnga3, Cnih3, Cnih4, Cnnm3, Cnnm4,
Cnst, Cntn2, Cobll1, Cog6, Col11a1, Col19a1, Col24a1, Col25a1, Col3a1, Col4a3, Col4a4, Col5a1, Col5a2, Col9a1, Commd3, Commd7, Commd9, Copa, Cops2, Cops5, Cops7b, Cops8, Coq10b, Cox4i2, Cox5b,
Cpa6, Cps1, Cpxm1, Cr1l, Crb1, Crb2, Creb1, Creg1, Creg2, Crh, Crispld1, Cryga, Crygd, Cse1l, Csf1, Csnk2a1, Cspp1, Csrnp3, Csrp1, Cst3, Cst7, Cstf3, Ctcfl, Ctdspl2, Cth,
Ctla4, Ctnnbl1, Ctse, Ctso, Cubn, Cul3, Cxcr1, Cxcr4, Cyb5r1, Cybrd1, Cyp20a1, Cyp24a1, Cyp27a1, Dab2ip, Dapp1, Dars2, Dbh, Dbi, Dcaf6, Dcaf8, Ddr2, Ddx18, Ddx31, Ddx59, Dedd,
Cr2, Degs1, Dennd1a, Dennd1b, Dennd2d, Depdc7, Des, Dgkd, Dhx35, Dhx9, Dido1, Dis3l2, Dkk2, Dlgap4, Dll4, Dlx2, Crp, Dnajb2, Dnajc1, Dnajc10, Dnajc24, Dner, Dnm3, Dnmt3b, Dnpep,
Dock10, Dok5, Dpp10, Dpp4, Dpt, Dram2, Drc8, Dsel, Dst, Dstn, Dstyk, Dtd1, Dtl, Dtwd1, Duox1, Duox2, Dusp10, Dusp12, Dusp2, Dusp23, Dut, Dynlrb1, Dyrk3, Dytn, Ebf4,
Ecel1, Echdc3, Edem3, Edn3, Efhc1, Efhd1, Egf, Egfl7, Ehd4, Ehf, Ehmt1, Eif2d, Eif2s2, Eif3j1, Eif3m, Eif4e2, Eif5b, Eif6, Elf3, Elf5, Elk4, Elovl6, Elp4, Emcn, En1,
Enah, Endog, Enkur, Enoph1, Entpd6, Epha4, Ephx1, Eps8l3, Erbb4, Ercc5, Eri3, Ermn, Esf1, Espnl, Esrrg, Etnk2, Evx2, Exd1, Exo1, Exosc2, Eya1, Eya2, F11r, F13b, F3,
F5, Fabp5, Fahd2a, Fam107b, Fam110a, Fam117b, Fam124b, Fam135a, Fam163a, Fam168b, Fam171a1, Fam171b, Fam174a, Fam178b, Fam20b, Fam72a, Fam78b, Fam98b, Farp2, Farsb, Fastkd2, Fat4, Fbln7, Fbn1, Fbxo28,
Fbxo36, Fbxw7, Fcamr, Fcer1a, Fcgr2b, Fcrl6, Fcrla, Fcrlb, Fermt1, Fgf7, Fhl2, Fibin, Fign, Fjx1, Fkbp1a, Flrt3, Fmn1, Fmn2, Fmo1, Fmo2, Fmo3, Fmo4, Fmod, Fn1, Fnip2,
Foxa2, Foxd2, Frmd4a, Frmd5, Frrs1, Frzb, Fshb, Fsip1, Fubp3, Fzd5, Fzd7, G0s2, Gabpb1, Gad1, Galk2, Galnt13, Galnt3, Galnt5, Garnl3, Gatm, Gbp5, Gbx2, Gca, Gdap1, Rgs16,
Gfra4, Ggt7, Ggta1, Ghrh, Gigyf2, Gin1, Gins1, Gjd2, Gli2, Glrb, Glrx2, Gls, Glul, Gmppa, Gnas, Golt1a, Gorab, Gorasp2, Gpa33, Gpat2, Gpatch2, Gpbar1, Gpc1, Gpcpd1, Gpr107,
Gpr149, Gpr155, Gpr158, Gpr161, Gpr176, Gpr25, Gpr35, Gpr37l1, Gpr39, Gpr45, Gpr52, Gpr55, Grem1, Grem2, Gsn, Gsta3, Gtf3c3, Gtf3c4, Gtsf1l, Gulp1, Hadh, Hao1, Haus2, Ppox, Hdac4,
Hdlbp, Hdc, Hecw2, Hhat, Hibch, Hipk3, Hlx, Hmcn1, Hnmt, Hnrnpa3, Hnrnpu, Hps3, Hs6st1, Hsd11b1, Hsd17b12, Hsd17b7, Hsfy2, Hspd1, Hspe1, Htr2b, Iars2, Ica1l, Icos, Id1, Idh1,
Idh3b, Ier5, Ier5l, Ifi209, Ifi211, Ift52, Ift54, Igfbp2, Igfbp5, Igsf8, Igsf9, Ihh, Ikbke, Ikzf2, Il10, Il15ra, Il17a, Il17f, Il18r1, Il18rap, Il19, Il1a, Il1b, Il1f10, Il1r1,
Il1r2, Il1rl1, Il1rl2, Il20, Il24, Il2ra, Ildr2, Immp1l, Inhbb, Ino80, Ino80d, Inpp1, Inpp4a, Inpp5d, Insig2, Rif1, Insm1, Ints7, Ipo9, Irf6, Irs1, Ism1, Itch, Itga4, Itga6,
Itga8, Itgav, Itih5, Itln1, Itm2c, Itpka, Itpkb, Itpripl1, Ivd, Ivns1abp, Jag1, Jph1, Jph2, Kcna4, Kcnb1, Kcnb2, Kcnc4, Kcnd2, Kcnd3, Kcne4, Kcng1, Kcnh1, Kcnh7, Kcnip3, Kcnj10,
Kcnj13, Kcnj9, Kcnk15, Kcnk2, Kcnmb2, Kcnn3, Kcnq2, Kcnq5, Kcns1, Kcnt1, Kcnt2, Kctd18, Kctd3, Kdm5b, Kdsr, Khdrbs2, Kif14, Kif16b, Kif18a, Kif1a, Kif21b, Kif26b, Kif5c, Kifap3, Kin,
Kiss1, Klf7, Klhdc8a, Klhdc9, Klhl12, Klhl20, Klhl30, Kmo, Kynu, Lactb2, Lad1, Lamb3, Lamc1, Lamc2, Lamc3, Lancl1, Lax1, Lbr, Lct, Ldlrad3, Lef1, Lefty1, Lefty2, Lemd1, Lgr6,
Lgsn, Lhx2, Lhx4, Lhx8, Lhx9, Lin7c, Lin9, Lipt1, Lman2l, Lmbrd1, Lmo2, Lmod1, Lmx1a, Lmx1b, Lonrf2, Lpgat1, Lrrn4, Lrig2, Lrp1b, Lrrc4c, Lrrc52, Lrrc55, Lrrc57, Lrrfip1, Lrriq3,
Lrrn2, Lrsam1, Ly75, Ly9, Ly96, Lyg1, Lypd1, Lypd6, Lypla1, Lyplal1, Macrod2, Mael, Mafb, Mageb3, Magi3, Mall, Maml3, Man1a2, Map4k4, Mapkap1, Mapkapk2, Mapkbp1, Mapre1, Marco, Mark1,
Mars2, Mastl, Mbd5, Lpcat4, Mc3r, Mcm3, Mcm6, Mcoln2, Mdh1b, Mdm4, Mecom, Med27, Meis2, Mertk, Mettl13, Mettl14, Mettl8, Mff, Mfsd6, Mga, Mgat4a, Mgat5, Mgst2, Mgst3, Mitd1,
Mixl1, Mkks, Mlph, Mmadhc, Mmp24, Mogat1, Morn5, Mpp4, Mpped2, Mpz, Mpzl1, Mr1, Mrc1, Mreg, Mrpl15, Mrpl30, Mrpl44, Mrps14, Mrps26, Mrps28, Mrps5, Mrps9, Msc, Msrb2, Mstn,
Muc15, Mybph, Myl1, Myo1b, Myo3a, Myoc, Myog, Myoz2, Myt1, N4bp2, Naa20, Nab1, Nacc2, Naif1, Nat10, Nav1, Nbeal1, Ncf2, Nck2, Nckap5, Ncoa2, Ncoa3, Ncoa6, Ncs1, Ncstn,
Ndrg3, Ndufa10, Ndufa8, Ndufaf1, Ndufb3, Ndufs1, Ndufs2, Nek2, Nek6, Nek7, Nenf, Neu2, Neurl3, Neurod1, Nfasc, Nfatc2, Ngef, Ngf, Nhej1, Nhlh1, Nif3l1, Nit1, Nkx2-2, Nkx2-4, Nlgn1,
Nme7, Nmnat2, Nms, Nmt2, Nmur1, Nnat, Nop56, Nos1ap, Nostrin, Notch1, Noxa1, Npas2, Npbwr1, Nphp1, Nphs2, Npl, Nppc, Nr1i3, Nr5a1, Nr5a2, Nrarp, Nrp2, Nsl1, Nsun6, Nuak2,
Nucks1, Nuf2, Nup188, Nup214, Nvl, Nxph2, Nxt1, Obsl1, Ogfrl1, Olah, Olfm1, Olfml2a, Olfml2b, Olfml3, Oprk1, Optc, Osgepl1, Ostc, Otor, Otos, Otud1, Ovol2, Pak6, Palmd, Pam,
Pamr1, Pank2, Pappa2, Paqr8, Pard3b, Pard6b, Parp1, Parp12, Pask, Pax1, Pax3, Pax6, Pax8, Pbx1, Pbx3, Pcmtd1, Pcp4l1, Pcsk2, Pdc, Pdcd1, Pdcl3, Pde11a, Pde1a, Pde5a, Pdha2,
Pdhx, Pdlim5, Pdrg1, Pdss1, Pdyn, Pecr, Per2, Pex19, Pfdn2, Pfdn4, Pfkfb2, Pfkfb3, Pgap1, Pglyrp4, Phf20, Phf3, Phgr1, Phlda3, Phlpp1, Pi15, Pid1, Pigc, Pigm, Pign, Pigr,
Pigt, Pik3c2b, Pikfyve, Pip4k2a, Pitx2, Pkhd1, Pkig, Pkp1, Pla2g4a, Pla2g4b, Pla2g4d, Pla2g4e, Pla2r1, Plcb1, Plcb4, Plcd4, Plcg1, Plcl1, Pld5, Plekha6, Plekhb2, Plekhm3, Plrg1, Plxdc2, Plxna2,
Pm20d1, Pms1, Pnkd, Pnpla7, Pogk, Polr1b, Pomt1, Pou2f1, Ppfia4, Ppil3, Ppip5k2, Ppp1r12b, Ppp1r15b, Ppp2r5a, Ppp6c, Prdm11, Prdm14, Prdx6, Prelp, Prex1, Prex2, Prg4, Prim2, Prkag3, Prkcq,
Prmt6, Prnd, Prokr2, Prom2, Prox1, Prpf38a, Prpf40a, Prr5l, Prrg4, Prrx1, Psd4, Psen2, Psmd1, Psmd14, Psmd5, Psmf1, Pter, Ptf1a, Ptges, Ptges2, Ptgis, Ptgs2, Pth2r, Ptma, Ptp4a1,
Ptpn14, Ptpn18, Ptpn4, Ptpn7, Ptpra, Ptprc, Ptprj, Ptprt, Tns1, Pycr2, Pygb, Qser1, Qsox1, R3hdm1, Rab14, Rab17, Rab23, Rab3gap1, Rab3gap2, Rabgap1l, Rabif, Rag2, Ralb, Ralgapa2, Ralgapb,
Ralgps1, Ralgps2, Raly, Ramp1, Rapgef4, Raph1, Rasal2, Rasgrp1, Rassf2, Rassf5, Rb1cc1, Rbbp5, Rbl1, Rbm15, Rbm17, Rbm38, Rbm43, Rbm44, Rbms1, Rc3h1, Rcn1, Rcor3, Rcsd1, Rd3, Rdh10,
Resp18, Rev1, Rfx8, Rgl1, Rgs1, Rgs13, Rgs18, Rgs2, Rgs20, Rgs4, Rgs5, Rgs7, Rgs8, Rhbdd1, Rimkla, Rims1, Rin2, Rnasel, Rnd3, Rnf114, Rnf13, Rnf149, Rnf152, Rnf2, Rnf24,
Rnf25, Sag, Rnpep, Rnpepl1, Rp1, Rpe, Rpl31, Rpl37a, Rpl7, Rpn2, Rprd1b, Rprm, Rps6kc1, Rrbp1, Rrp15, Rrs1, Rspo4, Rsrc1, Rsu1, Rtf1, Runx1t1, Rwdd3, Rxra, Rxrg, Ryr3,
Sack1c, Sack1d, Sall4, Samhd1, Sardh, Satb2, Scand1, Sccpdh, Scg2, Scg5, Sclt1, Scly, Scn1a, Scn3a, Scn7a, Scn9a, Scrt2, Sctr, Scyl3, Sdccag8, Sdhc, Sec16a, Sec16b, Secisbp2l, Sele,
Sell, Selp, Sema4c, Sema6d, Serpinb10, Serpinb11, Serpinb12, Serpinb13, Serpinb2, Serpinb5, Serpinb7, Serpinb8, Serpinc1, Serpine2, Sertad4, Sestd1, Setx, Sf3b1, Sfmbt2, Sfrp2, Sft2d2, Sp5, Sgk3, Sgms2, Sgpp2,
Sh3bp4, Sh3d19, Shb, Shf, Shisa4, Sirpa, Slamf1, Slamf6, Slamf7, Slamf8, Slamf9, Slc12a1, Slc12a6, Slc16a14, Slc19a2, Slc19a3, Slc1a2, Slc20a1, Slc22a15, Slc23a2, Slc24a3, Slc24a5, Slc26a9, Slc28a2, Slc2a1,
Slc2a10, Slc2a2, Slc2a6, Slc30a1, Slc30a10, Slc30a4, Slc32a1, Slc35a3, Slc35c1, Slc35f5, Slc35h1, Slc38a11, Slc39a10, Slc39a12, Slc40a1, Slc41a1, Slc44a5, Slc45a1, Slc45a3, Slc4a10, Slc4a11, Slc4a3, Slc5a12, Slc67a2, Slc7a11,
Slc7a14, Slc9a2, Slc9a4, Slc9a8, Slco4a1, Slco4c1, Slco5a1, Slpi, Smap1, Smarcal1, Smg7, Smox, Smyd2, Smyd3, Snai1, Snap23, Snap25, Sned1, Snrpb2, Snrpe, Snta1, Sntg1, Snx7, Soat1, Sord,
Sox13, Sox17, Sp100, Sp110, Sp3, Spag16, Spata17, Spata3, Spats2l, Speg, Spg11, Sphkap, Spopl, Spp2, Spred1, Sptlc3, Src, Srgap2, Srp14, Srp9, Sstr4, Ssx2ip, St18, St6galnac3, St8sia4,
St8sia6, Stam, Stam2, Stard7, Stat1, Stat4, Stau1, Stau2, Steap3, Stk17b, Stk25, Stk35, Stk36, Stk4, Stom, Stradb, Strbp, Stx16, Stx6, Sulf1, Sulf2, Sumo1, Susd4, Sycp1, Sycp2,
Syde2, Syt13, Syt14, Syt2, Syt6, Tacr3, Tada1, Taf3, Tagln2, Tank, Tasp1, Tatdn3, Tbc1d20, Tbc1d8, Tbx19, Tcea1, Tcf15, Tcfl5, Tcp11l1, Tdrd5, Teddm1a, Terf1, Tet2, Tex10, Tfb2m,
Tgfb2, Tgfbrap1, Tgm2, Tgm3, Thap4, Thbs1, Thnsl1, Thsd7b, Timm17a, Tiparp, Tiprl, Tlk1, Tm4sf20, Tm9sf4, Tmbim1, Tmc2, Tmcc2, Tmco1, Tmeff2, Tmem131, Tmem14a, Tmem163, Tmem169, Tmem177, Tmem182,
Tmem183a, Tmem185b, Tmem198, Tmem212, Tmem37, Tmem63a, Tmem70, Tmem81, Tmem87b, Tmem9, Tmx4, Tnfrsf11a, Tnfsf18, Tnfsf4, Tnn, Tnni1, Tnnt2, Tnp1, Tnr, Tomm40l, Top1, Tor1aip2, Tor3a, Tox2, Tpp2,
Tpr, Traf1, Traf2, Traf3ip3, Traf5, Traf6, Trak2, Tram1, Tram1l1, Tram2, Trim44, Trim55, Trip12, Trmt6, Trpa1, Trpm7, Trpm8, Tsen15, Tsga10, Tshz2, Tsn, Tspan18, Tstd1, Ttbk2, Ttc21b,
Ttl, Ttll11, Ttll4, Ttll7, Ttn, Tuba4a, Tubgcp4, Twist2, Tyro3, Uap1, Ubac1, Ube2e3, Ube2f, Ube2t, Ube2u, Ube2v1, Ube2w, Ubox5, Ubr1, Ubr3, Ubxn4, Uchl5, Uck2, Ufc1, Ufm1,
Uggt1, Ugt1a5, Ugt1a9, Uhmk1, Unc50, Unc80, Usf1, Ush2a, Usp21, Usp37, Usp40, Usp50, Usp6nl, Usp8, Uxs1, Vamp4, Vangl1, Vangl2, Vapb, Vash2, Vav3, Vcam1, Vcpip1, Vil1, Vma22,
Vps16, Vps39, Vps4b, Vsig8, Vstm2l, Vsx1, Vwc2l, Wdfy1, Wdr12, Wdr26, Wdr5, Wdr64, Wdr75, Wdr76, Wdsub1, Wipf1, Wnt10a, Wt1, Xcl1, Xirp2, Xkr4, Xkr7, Xkr9, Xpr1, Rad51,
Xrcc5, Xrn2, Yme1l1, Yod1, Zap70, Zbed6, Zbtb37, Zbtb41, Zbtb43, Zc3h11a, Zc3h6, Zc3h8, Zcchc2, Zdbf2, Zfp37, Zfp64, Zfyve19, Zhx3, Zmynd8, Zranb3

Study: PMID:18555785
